paraspeckles
Mus musculus, Gene Ontology annotations

Discrete subnuclear bodies in the interchromatin nucleoplasmic space, often located adjacent to nuclear specks. 10-20 paraspeckles are typically found in human cell nuclei.

Identifier: GO:0042382
Parent terms: is a nuclear ribonucleoprotein granule
Aspect: cellular component
Evidence codes: IDA direct assay; IEA electronic annotation; ISO sequence orthology; ISS sequence or structural similarity

Genes annotated directly (9):
- Alkbh5 (alkB homolog 5, RNA demethylase): is active in, ISS; IEA; ISO
- Bcl11a (BCL11 transcription factor A): located in, ISO
- Bcl6 (B cell leukemia/lymphoma 6): located in, IEA; ISO
- Cpsf6 (cleavage and polyadenylation specific factor 6): located in, ISS; IEA; ISO
- Hnrnpm (heterogeneous nuclear ribonucleoprotein M): located in, ISO
- Nono (non-POU-domain-containing, octamer binding protein): is active in, ISO | located in, IEA; ISO; ISO PMID:19217333
- Nudt21 (nudix hydrolase 21): located in, ISS; IEA; ISO
- Pspc1 (paraspeckle protein 1): is active in, IEA; ISO | located in, IDA PMID:19217333; IDA (part of interstitium of the testis) PMID:22840402; IEA; ISO
- Sfpq (splicing factor proline/glutamine rich (polypyrimidine tract binding protein associated)): located in, IDA PMID:21444682; IEA; ISO
